# Human betaherpesvirus 6 U69, ganciclovir kinase, phosphotransferase (gene: U69)

Organism: Homo sapiens
Source: Enrichr library Virus-Host PPI P-HIPSTer 2020
Set type: human proteins that interact, or are predicted to interact, with a virus or viral protein
Resource: http://phipster.org/

Genes (538):
KANK4, RIOK3, SPTAN1, CSNK1A1, DYRK3, ANKRD63, STK32B, ROCK1, PPP1R27, TLK1, CDK15, GAB2, CAMK1D, CIT, TEC, ADCK2, ULK2, TEX14, MAP3K2, CNPPD1, AGAP5, TP53, EPHA5, ADCK5, NEK7,
MAP2K5, STKLD1, CDK10, CAMK4, PPARGC1A, HACE1, STK40, CHUK, ENAH, ANKDD1B, MAPK12, MAP3K13, ANKRD55, DIPK1B, DAAM1, GRK2, MAP3K11, PNCK, CNTD1, ELAVL1, PKN1, UBC, NOTCH1, MAP2K3, PKN3,
ITPR3, PHKG1, BARD1, MAP3K7, MARK1, SIK3, AP2A1, CCNYL2, RPS6KA2, PDIK1L, VRK1, AURKB, WNK3, ANKRD10, SBK3, EML5, COQ8A, OXSR1, VCP, NRBP1, CAMKK1, CSNK1A1L, TRIM28, MAPK8IP1, LMTK1,
MYC, STAT1, CCNY, HIPK4, PDGFRB, WEE2, MAPK8IP3, PRKACA, PRKCZ, HDAC1, FANK1, MAPK14, DGKZ, MAP3K8, IKBKE, CCNG1, EML6, RPS6KA4, CCNT1, STK32C, PRKAA2, YWHAB, SRC, PXK, IKBKB,
TNK2, SFN, DYRK1A, LATS2, CDK1, MAP3K4, MAPK4, RYK, MAP4K4, BUB1B, AURKA, PRSS3, YWHAZ, TBCK, ACVR1C, YWHAG, MAST4, RBL1, PLEKHA7, WASF1, ABL1, HIPK1, LYN, RPS6KB1, PRKCE,
RIPK3, KALRN, PFKFB1, DYRK1B, PRKCH, ASB10, RB1, INVS, ASB12, DAPK3, PPP1R12B, CUL1, CCNP, RBM24, SGK1, MAST3, CCNB1, NEK10, CSNK1D, ITGA4, PRKAB1, JAK3, PIM3, YWHAE, ANK1,
GSK3B, CCNYL1, HUNK, SLK, CASK, CDK11A, SIK2, GRK7, LTK, SCYL3, JAK2, MARK4, PLK2, DIAPH1, TNNI3K, BMPR1B, SRPK1, RBL2, HSPA4, ADCK1, MINK1, CDK14, CTR9, FYN, MAST2,
HOXB2, BMX, CTDP1, CLK2, MYLK4, DDR2, ASB16, DIPK2A, ESR1, DAPK1, FRK, STK24, STK4, MOK, INSR, SCYL2, RET, PAICS, NEK2, CABLES2, ITK, ULK3, SIK1, PRKD2, CCNQP1,
CPNE7, PRKCQ, TESK2, CSNK1G2, LRRK2, STK32A, IRS1, CD8A, TSSK3, ANKRD66, DENND5A, PDE4D, TRPA1, CSNK2A2, MAP4K5, ACVR2B, SUMO2, PRKX, NRBP2, CELSR1, RAD23B, CILK1, CTTNBP2, SBK1, IRS2,
ILK, CSNK1E, MAPK3, MAP3K5, KIDINS220, TAOK3, MAP3K10, MUSK, GRK5, NRK, PHLPP1, HSPA8, CDK5R1, ATM, PRKD1, NLK, SIRT1, CCND3, TSSK2, CTNNB1, CDK5R2, GABPB2, PAK1, CAMK2B, CCNE2,
STK33, MAPKAPK3, CDKL1, PCLO, YWHAH, SGK2, FGFR2, ARHGAP32, KIT, GRK4, BMPR2, ASPG, NEK3, SHANK3, STK26, AGAP7P, STAT3, TTN, TAP2, CCND1, MAPK8, GLI1, EIF2AK2, ANKRD13C, MAK,
CAMK2A, SNRK, CCNL1, TTBK2, FN1, CDK5, MYLK3, CSNK1G3, TANC2, NEK6, IGF1R, MAP2K2, EGFR, NFKBIA, RAB24, USP39, PTK2B, SUMO1, SYK, SBK2, MARK2, ASB15, CDK11B, ULK1, PLA2G6,
RAF1, PHKG2, MAPKAPK2, DYRK4, MARK3, ASB4, ATP1B1, MKNK2, GABPB1, EVL, MYLK, EPHA3, NEK8, GRK1, ARHGAP23, CDK9, ANK2, PLK4, KSR1, ANKRD20A2P, PKMYT1, CAMK2D, PPP1R12A, ANKK1, CHEK2,
CDC42BPG, CDK4, LILRB1, BRAF, ANKRD35, RPL27A, CAB39, ULK4, RPS6KA1, HCK, STK25, ASB7, LMTK3, PSKH1, IRAK4, CLK4, RPS6KB2, MAP2K1, MMS19, JAK1, PRKAB2, DCLK2, STK38, EPHB2, RPS6KC1,
SSH2, DCLK1, FEM1C, ANKRD16, EFCAB6, KSR2, EPHA10, DIPK1A, GAK, RSKR, NDUFA9, TAOK1, IRS4, PLK3, NUDT12, PRKACB, MAP2K7, MACF1, YWHAQ, NPR1, MAST1, LCK, CAMK1, CCND2, EPHA6,
CCNC, DDX3X, MAPK15, ANKRD31, CCNA2, PTK2, FLT1, PRKY, CD28, CCNI2, TRIB2, MSN, ANKEF1, ANKRD27, CDKL4, TGFBR1, PRKCB, ANK3, LY6G6F, CABLES1, ERBB3, LIMK1, STK31, ANKRD24, SHF,
PAK4, CLK3, STK3, FGFR4, CDK7, TAOK2, NIM1K, CSNK2A3, PSKH2, CHEK1, HNRNPA2B1, CAMKV, SCYL1, CCNB3, MAP4K1, UBD, DIPK1C, NEK5, RIPK1, TNK1, GSK3A, PRKCG, MAPK11, CCNE1, VRK3,
ABL2, MALT1, PRKD3, FASLG, SQSTM1, AKT2, PTPRR, CAMK2G, CDK13, STK11, NFKB1, MAPK1, AAK1, CCNA1, CSNK1G1, PLK5, ANKRD42, HIPK3, CSNK2B, PFAS, ANKRD61, ASB11, NEK4, MATK, CDKN2D,
PDPK1, CDKL2, TRIM9, ERN2, OMG, ANKRD36C, CCNQ, TRIB1, CSK, GLIS3, PPP1R16A, ASB18, CDK2, RPS6KA3, MAP3K19, PRKAR2B, MAP3K1, NRARP, CSNK2A1, MAP4K3, CCNYL3, GRB2, MAPKAPK5, MAP3K6, USH1G,
BTK, CDK18, PDPK2P, CAMKK2, MAPK6, KCNAB1, CAB39L, DAPK2, ANKRD65, CDK3, ASB14, EZR, TSSK6, ANKRD20A3P, MAP3K3, ALK, MAP2K6, FES, APP, SRPK2, ROCK2, RPS6KL1, EIF4A3, SGK3, MAP3K14,
ERBB2, PRKAA1, TRIB3, BAG3, PSMD4, PRKAR1B, TTBK1, PAK6, PRKCA, PKDCC, RAPH1, LRRK1, HSP90AA1, RUNX1T1, PTPN7, PAK2, ANKRD37, PLS3, GIN1, BRCA1, PBK, PLK1, IRAK1, NEK9, CCNL2,
RPS6KA5, PRKCI, PRKCD, TNIK, SRSF1, CDKN2A, LATS1, SRMS, MYLK2, STK38L, EP300, BCR, AKT1
